Disease: Shwachman-Diamond syndrome 2
Species: Homo sapiens
Database: GenCC gene-disease validity submissions
Identifier: MONDO:0044205

Genes (1):
- EFL1 (elongation factor like GTPase 1): moderate (autosomal recessive, Ambry Genetics); strong (autosomal recessive, PanelApp Australia) PMID:28331068 PMID:31151987; definitive (autosomal recessive, ClinGen) PMID:21536732 PMID:24406167; strong (autosomal recessive, G2P) PMID:28331068 PMID:29970384
